Organism: Homo sapiens
Source: ChEA3, literature ChIP-seq library
Content: genes bound by the factor in one published ChIP-seq study

Putative targets (3292):
IRF4, PAH, GPR137B, SCAF8, TANC1, OGDH, IL1RAPL1, SPCS3, VAV2, CALM1, SGSM1, TPD52, FNDC3B, MAPRE2, ABL2, KCTD1, COQ10B, TRIO, NDUFA3, NFIB, TRPC3, GAN, NOS2, HRH4, CSMD3,
ENOX1, TMEM102, ADAM7, RAD51B, ANKK1, ARFIP1, ULBP3, ELMO2, PGAP1, TSPAN7, ATIC, NCALD, FZD3, SV2A, MITF, CADPS2, SAMD4A, UBE2L3, PPP6R3, SIX3, CPTP, MAGEB18, SLC27A3, NCKIPSD, TECRL,
MYO16, SCARA5, KCNT1, IFIT1, ARHGEF26, FERMT2, FOXE1, PRDM7, TTC22, MYO1E, SMC3, SLC6A1, APBA2, RIC8B, BACH2, AFAP1L2, PABPC1, SLC6A6, VEGFC, IFNLR1, EFHC1, SATB2, EPAS1, GNE, MYORG,
CHSY1, CHRNB3, ANKRD55, SMAD3, SOX11, TNS1, IRF1, MAPK4, BPGM, CLDN3, WSCD2, MYO1D, ACVR2A, QRICH1, MBD3, NOX5, CYP19A1, KCNC1, GABRB1, EPG5, TOMM70, TCP1, BRWD1, ZMIZ1, CDC42EP4,
DHDDS, ANO1, GAL3ST3, CNKSR3, MYLK, PDIK1L, RGS12, STT3A, WDFY2, ADGRB3, OTUD6B, SDC2, APOL3, APOO, TG, CDH1, DNMT3A, ZCWPW2, PAPSS2, STT3B, LAMA2, ATM, P2RY14, IGFBP5, SMAD6,
COL28A1, CDC27, SYCP1, HHIPL1, GULP1, HAS1, SIK2, CDYL, FLI1, MLLT3, BMAL2, PPCDC, TLR4, PRKD1, TPRG1, PHF21B, TAF8, PTH2, CRTAP, CALD1, RAB11B, IL17RA, ARL8B, DOCK1, UBE2E3,
JMY, PDE7A, IL27, LRRC28, BTG3, SKAP1, SIPA1L3, SANBR, KATNIP, AK5, STRN, COMMD8, OBSCN, POFUT3, CD96, SPEF2, PIP5K1C, ABCC1, S1PR2, FBXL7, SGCZ, AZGP1, PTPN14, ARID1A, PCSK2,
ELAPOR1, CORO2B, AMPH, SHROOM3, QRICH2, GPX7, FGF18, ZNF683, RPL21, MAP2K4, PSMA1, DHX15, MYF5, PCNX2, VWF, RAB1A, DACT3, ARSG, SYN3, DUSP9, DNAH9, CCPG1, NDRG3, ATF7IP, MYCL,
KIFC1, CMKLR1, PAQR8, SLIT2, SLC1A1, CHD1, PENK, CC2D1B, BOLA2, DEDD2, PPIL4, FICD, PLEKHA1, CBLN4, BCL2L1, RFX2, SNAP29, RTP4, RBM6, RAB18, EPC1, FAT2, MSN, PCDH9, NEUROG3,
TRMU, ZIC2, PSPH, EXT2, INVS, RBFOX1, GALNT6, SLC26A7, ZC3H7B, RDH14, INO80, EPHA1, ATOSA, SLN, MTARC1, INA, DOK2, ENG, RASGRP3, DPYSL5, EBF1, CUX1, DNMBP, PRKACG, CAPN9,
NCBP1, EFL1, FSTL4, DPP10, ALMS1, CHPF, PARP6, HOXA13, HBS1L, KBTBD11, BTBD8, GORASP2, FBXL18, COL26A1, LUZP2, KLHL10, ZNF549, CC2D1A, SAMD4B, TBC1D9, HTRA1, OPHN1, CTIF, PFKFB3, MCM4,
MARCKS, PTPRN2, IL1R1, LONRF2, ZNF71, EXOC4, GRIN2A, NLRP2, NCOA2, DIAPH3, ACTRT2, DUSP18, SERPINC1, SPINK5, LEPR, L2HGDH, SOCS3, ATP8A2, MYH10, UGP2, WWP2, CHD2, PLAT, CYP4A11, TNRC6A,
SLC16A5, TMEM69, RAB8B, MGMT, PAM, KREMEN1, LRRC3, PLPP1, SLC26A5, NTRK3, RAP1B, UBE2E2, DHRS12, DIS3L2, TMEM62, SLC15A1, ELMOD2, CRCP, ZNF222, METTL9, MAP1LC3C, ERGIC1, GLIS2, TFAP2A, INHBB,
MEPE, ASB2, PEX5L, ZNF557, PKNOX1, TUSC3, PUDP, HOXC13, PGK1, MBOAT2, NETO1, KCND3, ZNF423, SUPT3H, CERS6, RCL1, TXNDC5, RET, SRPK2, TSGA10IP, DBX2, PLCXD3, GRK3, GRIK5, DNAH8,
GALNT17, KIF2B, SORBS2, MYO7A, SETD3, FRMD5, PMP22, ROBO2, FRAT1, NDUFC2, CERS3, GSK3B, ZNF137P, ANKRD28, ARFGAP2, RPRD1A, PIGL, WFDC8, NPAS2, P2RY6, FOXP1, ZNF229, FRMD8, CYFIP2, EXT1,
SFRP5, FFAR2, LEMD1, ADCY7, LDHA, GNAL, RELCH, DGKG, PIK3R1, NARF, SLC4A7, LANCL2, ASAP1, OPALIN, GAREM1, TMEM11, RAD51D, KAZN, AGAP1, CNTN3, ZSCAN22, TENT4A, TUSC1, OR5V1, UPF2,
STATH, PTK7, LRGUK, MEGF6, RNF168, ANKRD53, SEL1L3, NFASC, SLCO5A1, SPAST, RPA1, CLCN7, IGF2R, TEKT4, SPAG6, ANKMY2, MTAP, MAP4K5, RIBC2, USP10, SVEP1, FAF1, ANAPC13, HSPA12B, ADAMTS16,
MAF, PITRM1, PUM3, NDC1, ALOX5, PRG2, DBR1, KIF13A, IQCE, IL1R2, NADSYN1, AIFM1, RNF213, RAP2B, WDR41, CHD3, POU2F2, SLC19A3, AP3D1, DARS1, ESS2, ACSL4, CPQ, ZFHX2, RAI1,
COL5A2, WDR64, OSBPL3, STARD3NL, TMEM154, PDZD4, MID2, LYSMD2, ZFYVE16, SERPINA1, SPRY4, CPLANE1, RPRM, LHCGR, RGS7, SRCAP, RIN2, FRK, CNTN4, LARGE1, ALKBH3, CELSR2, TNFSF18, TRDMT1, NPY1R,
VSIG4, FBXW11, WDR86, WFDC2, MCC, OR9Q1, R3HDM1, ARL4C, TTLL5, PITPNM2, TMEM63C, ZHX3, GTF2I, ZSCAN31, PIP, TAP1, SIN3B, SFRP1, TTBK1, PIK3C2G, NUP58, RHOU, PBX1, MYCBP2, ARHGEF10,
RSU1, ROBO1, CTNNB1, ZNF804B, DCC, CD38, RAD21, MAP1B, HEY2, AFF1, BAMBI, CPNE8, GAS2, PAFAH2, CHRNA7, SPR, DMD, ZNF630, G3BP2, VIPR1, ARL5B, CD70, ATF3, PDCL3, GLRA2,
BAALC, CUL5, YTHDC1, NKX2-3, SCARB1, NCOR2, KRT80, WDR75, MVK, MEOX1, COL22A1, MAP2K6, TMSB15B, TJP3, ATG14, BAZ2B, ADCY2, EPM2A, EDDM3B, ADAMTS2, NIPAL1, OPN4, TBC1D15, GCOM1, ZMAT3,
AARS1, PAX5, ADD2, HSD17B3, LRFN3, ADAM19, HACD2, MRPS14, POLG, TTYH3, MCM10, CD1E, TNFRSF1A, CNNM1, HEXA, PRH1, PECAM1, GFRA1, MGAT4A, PAX9, ZBTB43, CCNL2, DNAH11, ARV1, ITIH5,
PTPRD, IRS2, PHLDB1, NIT2, PPP3CA, GRM4, CHD6, DYSF, KCNT2, ZFP30, ALDH1A2, PEG3, FBXO34, FLNC, PLD4, BRD3, RIT2, DYNLT2B, ASB12, PITX1, ZNF221, BACE2, NAALADL2, TAC4, CACNA1S,
APLNR, FOXQ1, STARD5, AHCYL2, HSPA2, TFAP4, GALNT13, IFT70A, TRPC5, PRDM12, ADH7, ATPAF1, SLC25A32, ROR2, PPEF1, RAN, ZNF77, TEX261, ZFYVE26, XKRX, GFRA2, STX10, CALN1, TMEM151A, SC5D,
LINC02694, NRG3, CDH4, SH3BGR, SLITRK1, NKX6-1, SNX31, CEP89, EPS15, THADA, TRPM1, ZIM2, ISG20, FXYD3, CSMD2, NEFH, PDE10A, DNAI2, PHACTR4, RPP25, OSBPL5, KCNK18, VWA5B1, PRKCB, DPP9,
NDST4, GNG7, YTHDC2, AGO2, RUSC2, RTN2, LINC01446, TBC1D31, BRD4, FARS2, ZBTB12, FBN3, SINHCAF, ARFGEF2, LPA, ADORA1, POU6F1, SNAI1, DEPDC7, P4HA1, LGR6, SOCS1, SEC24B, SCNN1A, H2AZ1,
MED27, EPSTI1, RCN2, MSX2, CLYBL, EPHA7, AKT3, EGFR, ARHGEF37, MTIF3, AKAP7, APP, KHDC3L, NFAM1, KBTBD8, KIFAP3, GPD2, PIGG, NRTN, WFIKKN2, GADD45B, GMPR, RREB1, ZNF787, TMEM105,
SPON1, KDR, GNL1, CCK, RYR2, PCTP, HS3ST3B1, SLC25A13, MORC3, ADRB1, CHRND, CRISPLD2, FAM110C, RHOBTB1, EPHA4, IGSF11, PRODH2, BRD8, SLC35F1, DOK6, SNX20, NRARP, RASGRF1, RBM33, EDNRA,
NRXN1, TGFBR3, IL1RAPL2, TECTB, ASCL1, ADAM15, TWF2, ASB13, USP13, TPRG1L, IKZF2, SCN2A, DYNLRB2, SPTBN1, CACNG2, ADCK5, KCNH5, CLEC4M, PIR, TCP11L2, CACNA1B, GP9, NPNT, FOXB2, ZBED5,
SGPP2, MCM6, ARK2C, AARS2, CNIH3, BPTF, CPPED1, PIK3R2, ONECUT2, PHKB, ZDHHC11, COLEC11, SF3B5, ITPKB, CDH22, PKN1, DISC1, ING1, PPARG, PNN, GLI1, INO80D, ENOX2, KNDC1, AQP12A,
DDI2, NUFIP1, AP2A2, MASP1, TEX101, CCND2, SMTNL2, AFG1L, APOL4, AGPS, KHDRBS2, REV1, PIK3R5, CAPN3, PLAAT4, MDM4, MACROH2A2, ADARB2, CREBBP, LDB3, APBB1IP, NTNG2, MCTP1, ALG6, FGGY,
SORBS1, EPHB1, TMPRSS2, PLCG1, CD24, NEDD4L, PIWIL1, IRF2BP2, CDK5RAP2, CACNG1, ICOSLG, MAD2L1, UPF1, WNT7B, AMIGO1, DPY19L4, MYLIP, LMNTD1, LDB2, FOXG1, RAC1, VCL, SMOC2, ZNF253, BTN2A2,
TTC21B, RP1L1, TIGD6, LRRC36, RGS6, GUSB, LRRC7, EPHB4, FBXO10, ST18, DBH, CABIN1, PLD1, WNT3A, HSPB1, CPAMD8, ZNF703, ELOVL4, DRD2, TAF12, CFAP70, SPATA31D1, CABLES1, TAF1A, USP32,
HYCC1, GRM8, MAGI2, PAEP, VCAN, ELOVL3, MACROD1, TACC2, NR1D1, FAM27E5, CYB5A, TMEM38B, CCNA1, PAK6-AS1, CUX2, PXK, SLC4A10, AKNA, CDYL2, VEZF1, CLIP2, WDR19, BCOR, ZIM3, HDAC5,
HNRNPU, AP3B1, FERD3L, PLAA, ACO1, SLC30A1, SLCO6A1, PPIL2, FGFR1, GLT1D1, MARCO, TTC38, EPHA10, MYCBPAP, RHOBTB2, CELSR1, COL8A1, PPFIBP2, SRP68, SDK2, IST1, PACRG, RIMS2, SAMHD1, SLC22A2,
CACNA1A, ZNF273, NKAIN2, NXPE1, HAAO, OXCT1, NEGR1, MRPL18, PDZRN3, PRDX4, OPRD1, ZBTB26, GPNMB, COL4A2, JADE2, VAC14, SF3A1, RNASEK, CAPZB, PNLIPRP1, EHD4, AP2B1, PLTP, INPP5A, AFAP1,
JARID2, CARMIL1, SLC26A1, ABCB1, ARL4D, SLC38A9, ACAD8, ARHGAP28, SLC6A2, FOXP4, ZMAT4, EXOC6, LRRC1, NME6, RHBDD1, TIAM2, NRF1, ELAC1, ACTN2, ZNF326, NOS1AP, GBGT1, TCHHL1, EFNB1, UGT2B17,
RPH3A, BNC2, CD82, MEA1, COL18A1, RYR1, GNB1, ZNF219, GRM3, TLNRD1, KALRN, IGF1R, BRIP1, ZIC5, DDHD1, HMX2, ANKRD9, CD200R1L, USP25, STEAP3, CDH10, AFG2A, ALDH1L2, OR10S1, TRIM58,
OAF, COL6A1, SORCS1, DCDC2, ST7L, SAMD12, PITX3, ITGA2, VAV3, CDC34, TLR5, NELL2, MAP6, SMARCA4, STK26, ZIC4, ELAVL3, CCR7, MMP3, RAPGEF4, RPS6KA2, CAPS2, TBX1, SVOP, RABEP1,
KDM2A, CPNE2, LIX1L, ADCY10, DMXL2, KDM4C, DNAJC1, MTMR4, CEMIP, MSI2, MECP2, SIGIRR, TERT, PPP6R1, PSMD12, NRG1, HPCAL1, ARHGAP6, OR4E2, NFATC1, DEPDC1, ZBTB45, TBC1D16, PLXDC2, ASIC4,
SPATA21, ROCK1, RPL37A, SORCS2, OLFM3, MGRN1, DNER, ARHGEF11, IKBKE, BAIAP2, MRAS, CEP170, SPATA17, PDGFRA, CLEC4E, ARMC1, ACACA, SH3GL1, PITPNB, CHST9, CREB3L1, NCOA1, STIM2, FAM220A, GBP6,
SBNO2, TAOK1, ABHD2, UBA2, METAP1D, KBTBD12, KDM1A, TEAD3, SLC35H1, DDO, CEP164, TNFRSF10B, AZIN1, RELB, LHFPL6, GARIN1B, CPXCR1, RGS13, KIF5B, MRPS34, GDF9, HUWE1, EGF, MBNL3, MECOM,
TBCC, RPLP1, NID1, SPECC1, RPS6KA1, SCRN1, ATF2, SYNGAP1, ARHGAP8, HMCN1, NEK11, PGM1, BNIP3, PDIA3, FER, PATJ, TBC1D22A, CPEB3, HERPUD2, INPPL1, BCL2L11, ADD3, CPT1A, GOPC, B3GALT6,
TENM1, SULF1, PRKCE, CDKN2B, SERINC5, PLAAT1, TNNI3K, MEF2C, SLC23A2, CUL1, ITPRID1, ADGRL3, B3GALNT2, KPNA6, TNIK, PDE11A, AZU1, PTGFRN, PTPRR, DLK1, ANKFY1, IFFO1, CIP2A, MICAL2, CLIP1,
PDLIM5, GRIA4, PRDX5, CBX2, BCL11B, LPP, RASSF9, KCNH2, PTPRT, MAN1C1, CTPS1, SSX2IP, VPS33A, NMT1, OR10J1, TSPAN9, TRIM7, C2CD5, ZC3HAV1, ABI3BP, REXO4, PPTC7, AFTPH, PTPRE, RNF34,
SLC7A1, ONECUT1, ZNF596, PTPRC, ITCH, GPC6, TRARG1, PRKCZ, CPSF7, PACSIN2, ITPK1, LIN28B, DIP2C, ITPR2, ARID2, NIN, CNTNAP5, ST3GAL3, ZBTB7A, CLTA, SLCO4A1, GPR15, SLC35B4, MARK1, ACBD6,
GYS2, FBXO9, TRIM33, CCR9, DSC3, SYT10, TOX, LIMD1, BRMS1L, ARHGAP24, RFX7, DRD5, TRAPPC11, FLT3LG, CORO2A, TIPE3, ACTR2, NIPBL, LHX9, UBL7, SAXO6, IRX3, H2BC13, TMEM117, MATN2,
GNLY, MRPL46, GNB4, EMID1, RBX1, PSMD7, PJA2, TRPV3, AMFR, SENP7, NIPAL2, ARHGAP44, OPN5, SMARCC1, PRB1, GRM7, ST6GAL1, CD46, AKAP14, TLE6, SLC25A34, ENDOU, MAML3, PARN, HOXA10,
AQP9, ASIC2, OR56A3, WNT3, RNF38, KRTAP11-1, APBA1, BMI1, EXOSC6, AGTR1, MAP7, HAUS2, PPP2R1A, ATP2B1, CHML, NAV1, EIPR1, CCNJ, AP2A1, GOLT1B, YRDC, HTR6, CELF4, DHDH, EPS8L1,
POMC, PRMT2, SEC24D, CLMN, XKR6, POLA1, ADGRD1, BLOC1S4, TRIM31, TMCO1, CCDC74A, CKM, MXRA5, CD7, NBEA, AMER2, TNFRSF11B, NDUFAF7, CD36, NEO1, ANKRD11, DAZAP1, ELF5, CTNNA3, ACTA1,
RNF4, ELF3, LAPTM4B, TCHP, DOCK5, ALLC, CYRIA, TBX21, PPP4R1, TNS3, MRPL21, COL9A1, BZW2, CYP2J2, SLC2A9, BMP8B, DEXI, FRMPD1, STAB2, SH3PXD2A, FGFR2, WBP4, COX6A2, KIRREL3, TMEM26,
CITED4, ITM2C, TMEM132D, VEZT, RAP1GAP, OR2S2, ZFP36L2, FAIM, ETS1, WDR4, MICU2, TTC7A, IWS1, EDN3, NCK2, MEGF11, ARHGAP27, MRC2, TPST1, HSPA9, NEFM, GNAI2, ARHGAP29, DZIP1, POFUT4,
CRKL, LRRC41, APC, MYO3A, PRKCA, CEACAM6, MGAT5B, TAS2R42, CNR1, HORMAD2, WWC3, PSMB2, PHF13, OR1E1, UBAC2, SLC39A8, SLC18A3, PDK2, CTNND1, BTRC, ACAP2, TNRC6B, EXOC2, GREB1, MED13L,
TMEFF2, PCED1B, KLHL13, ADAMTS18, DYNC2LI1, SAG, PGAP6, GABRA6, RPS6KC1, MCPH1, CPED1, CCDC51, COL21A1, EEF1E1, TMEM134, RARS1, TP63, BMPR1A, KLHL2, CPLX2, CCSER2, IRF2, TNK1, TARBP1, IFT80,
RAB6B, TIMM17B, SCAPER, LRBA, A1CF, PDE4D, ARMC5, FATE1, FOXP3, IGSF9, PKNOX2, VCPIP1, UGT8, RBM12B, SLIT1, TLN2, QTMAN, AGBL5, RAB33A, RRAGB, CDH19, SETD1A, USP9Y, PKD1L1, KIF7,
IRAG1, RAB14, PEX26, PRDM16, THBS1, USP40, CNBD1, LIPE, GPRC6A, GDI2, TAFA5, IMPG2, PODXL, KDELR2, SYN2, PTER, AP3S1, ZFYVE27, UBAC1, UBE2M, NAA16, YY1, OR4A47, NUCLEOLIN, PPFIA1,
HACD1, PFKM, TMEM39A, PID1, SURF4, ZNF496, DPP6, ZBTB2, NBPF1, B3GNT6, PRAC1, CDHR2, HABP2, PTCH1, SNAI2, CLCA3P, SLCO1C1, FOXP2, WNK2, SERPINB9, OLFM1, ATXN10, SPART, SLC47A1, CPNE5,
NR0B1, TMEM205, CDK13, ARRDC4, RNFT2, NSG1, BTC, WWOX, BCL2, CDKL1, MAPK15, HOXA11, MMUT, PRKCSH, TRPC1, FAM117B, NUP50, NINL, CPEB2, NXPH3, POTEE, CCHCR1, ERO1A, RXFP1, ZSCAN20,
PCSK1, SPG7, MAP3K20, NUDCD3, DTNB, CRHR1, PRDM14, RNF138, PAXIP1, STK32B, CHSY3, HOXB3, VPS41, ZNF518A, CACHD1, DLL1, ZNF585A, TRAP1, LETM2, TRIM24, TSNARE1, NCOA7, PRUNE2, GALNT14, EPHB2,
HTR1E, ATG10, PTPN21, GAD2, PTS, GALNT2, ZBTB16, ZNF639, EN2, MAB21L4, BCLAF1, KDM3B, MORN1, SERINC3, DICER1, DGKI, PCSK5, ETV6, MTHFD1, PRTFDC1, FAM120A, DIS3L, DDX18, TCF15, NLGN4Y,
ABL1, MACF1, CAMK2B, ILKAP, CRISPLD1, CNTNAP2, ADAMTS14, PAG1, ACAD11, ERN1, PHLPP1, FAM174A, NKX2-8, ATP6V0A4, DDX31, POMK, GALNT15, ACOT7, SREK1IP1, VPS53, SCHIP1, DKK3, LRP2, SLC10A6, GNA11,
MPPED1, TMTC2, DYM, DNAH7, FAM13C, ADGRF1, TTLL4, GABRA3, SLC6A11, TAFA1, KCNA4, OPCML, TIPARP, CCND1, DRD4, ZNF618, NOM1, AHDC1, HSPB3, WDR47, GAS7, DNAH1, TMEM200B, OR2T11, NAGK,
RXRA, ACTC1, FGD1, AMOTL1, SWAP70, CYB5R4, PPP1R21, CDC25A, SLC38A2, KIF21B, DNAJB12, NFYB, DES, SAR1B, SMPDL3B, ALDH1B1, ZDHHC14, CCNJL, ISL2, RHOJ, RIMS1, PCDH17, MYBBP1A, OR4A15, HIVEP3,
UTP4, FMN2, ZNF271P, OR2B11, DTWD2, SPPL2B, PPP4R4, GP5, TMEM44, PMPCA, NUP210, SLC39A11, SLC25A46, ERI1, DPYSL2, FBP1, PDE9A, ZNF396, MCUB, SKOR1, ARMC9, PINX1, PITPNC1, MPPED2, WAPL,
RANBP1, AGAP3, MAN1A2, HIP1, ERGIC3, HFM1, ERCC5, ACKR3, COL23A1, SSBP2, ATP2B4, KLF13, SOX9, GARIN3, MSH3, TOGARAM2, SYT14, ASTN2, ADRA1D, TRHDE, PCSK6, OR1J1, SUMF1, TSPAN15, HPCA,
ENPP3, SLC25A26, CLNK, VANGL1, MAPK11, B3GALT1, PTP4A1, COL4A5, STX7, NOP2, KCNQ1, TYW2, AASDHPPT, CEP55, RLF, AKR1C2, KLHL15, BOC, KCNG1, NHS, HS6ST2, FCHO2, ZBTB9, CEP170B, HMGN4,
ATP8B4, C1QTNF7, MRTFB, NMT2, TRIP11, DHTKD1, SPATA16, FBN2, PPP4R1L, KCNK5, PPP2R5E, RTL9, NTNG1, C1GALT1, GRM1, CYP46A1, MCTP2, PKHD1, PARP11, CD209, RALA, KCNB2, FAM169BP, PANK1, LARS1,
ADAMTS15, TSC22D1, DGCR2, CTBP2, THBD, STK33, UBE2F, FZD10, RASGEF1C, HHLA2, FBXL16, CPNE1, CIMIP6, GALNT9, NUTF2, NFKB2, NTM, RAB3C, ZNF436, ITSN2, MYBPC2, RPTOR, RDM1, RGS3, AGK,
SLC25A18, TNPO2, GPR65, PAPPA2, FCRL5, MMP28, TNFRSF8, SLC41A1, GSR, BARHL2, ADCY8, MCL1, EFCAB6, GLB1, PXN, ZDHHC2, MBD2, SNTB1, SEC11C, CA13, CLIP4, ATP6V1E1, HAUS8, ABCA4, TTC3,
LOXL2, ZNF277, SEC61G, NLRC5, DBN1, FRS2, LDLRAD3, ELP3, CA10, CHN2, LAMA4, DLG5, GJB4, IL36R, PER2, CWF19L2, AOAH, CCDC191, STXBP6, BORCS5, FRRS1, CD69, CCDC6, PRDM11, LCN1,
LRRIQ3, RPS13, ERBB4, TRAPPC9, CD9, CWH43, PIK3R3, APCDD1, GPR25, CRELD2, CRABP2, SPARCL1, VPS39, PSMG1, KIF6, DYRK2, CHRDL1, LCMT1, MATN4, SPRED2, ABCC3, FGF14, TMC6, MON2, ZNF266,
ADAMTS20, SBK1, ARNT2, SYT7, FARP1, ATL2, GALE, GBX2, CHL1, ZNRF4, EIF1AX, THSD4, TTC8, SHROOM2, RASGRF2, ANP32A, PIK3C2A, VPS37C, KDM7A, IBTK, ST6GALNAC5, KLHL35, SIRAL2, KSR1, HM13,
CBX4, ZNF397, CAMKK2, MED14, SHF, ZNF217, POLD3, ECEL1, FAM9C, PTPN11, ESRP1, MINPP1, KATNAL2, EIF1AY, EARS2, TRIM25, GSG1L, IL17RE, UNC45B, COX7B2, TMEM35A, PRKAG2, SENP1, APOBEC3F, CDH23,
PKD1L2, C1D, TFEC, RSBN1L, NRP1, ZIC3, HK2, HMG20B, PTCD3, RGN, WNT10B, YTHDF2, SMYD3, FBXO16, CCN2, SARNP, SLC19A1, PCMTD2, PTDSS2, IQSEC1, HCN1, EFNA5, ZNF385B, ADGRE1, CDHR5,
NR2F2, RASD1, CCDC158, CCDC42, ADRB3, WNT11, KDM4B, MGAT4C, AGBL4, GTF2A1, SERPINA12, IFT81, ALX3, SLC29A4, TRIM35, CPB2, EEF2KMT, SLCO3A1, TCF7L2, SPPL2A, CRIM1, KCNG3, FOXL1, PCBD2, RHCG,
SRP9, SCUBE2, OR1K1, ATP5MC2, ANKRD30A, HLA-G, STAT1, PPP1R14C, HSPA14, ACAN, CD1B, ZFPM2, MYT1L, TRAM1L1, PRIMA1, TMEM160, CDON, SHKBP1, OR6K2, ANXA4, CCDC144NL, NELL1, CEP131, ABCC4, PALD1,
DIO3, SST, PARD3, RALGPS2, SIK3, SLC12A8, CLASRP, PLOD2, SH3BP4, RNF144A, LAMA3, UBAP2, MORN2, MRPL23, MAGEE1, DMBT1, NKX2-2, ZNF250, FGF9, SERPINA13P, GRB10, TBL1XR1, ORAI3, SOX10, FEM1C,
F13A1, CBFA2T3, ERC2, ZFPM1, TSSK6, DOLPP1, SELENOO, HPCAL4, FRMD6, TBL1Y, RGS16, SPMIP2, SLC43A1, PLSCR4, CAMK1G, ATP11A, ATP9B, CACNB2, FJX1, CBX8, PTPRK, EHF, TAC3, LONRF1, CETN3,
CACNA2D4, PTPRM, NEK6, ROR1, MRPS2, KCNJ6, MAP3K4, DVL3, NEDD4, RARRES2, ISL1, SLC2A13, RIMS4, TXNRD3, PLCE1, PPP2R5C, MARK4, LILRB1, MYO9A, COBL, HERC2, SPATS2L, LRRC37B, PADI2, DHX33,
WNT9B, TMEM64, SH3RF2, UGT2B10, CHST1, MAGI1, ZMIZ2, SRD5A1, PITPNM3, SAMSN1, MOB2, MED25, TOR4A, RAB8A, TFCP2L1, PRP4K, KIF13B, CBLC, DHX34, NTRK2, SLC18A1, RGS9BP, ANKRD12, ATP6V1B1, DLG2,
CARD11, VEGFA, UBXN2A, AHRR, PCARE, NPC1, SP3, FABP5, ABCA1, SLC44A1, LY9, USP20, STX8, CYLC1, SMURF1, ADGRA3, RGMB, PCBP3, ZDHHC7, KAT2B, RUNX3, PPP6R2, TLE4, HADH, C8orf82,
WDR88, NR6A1, CIAO2B, GRIK4, PAQR9, CDC42BPA, NXF3, ABCA10, ACBD3, UNG, ABLIM2, ARGLU1, GSTA4, COPS7B, CACNG6, FUT8, SCN2B, PTPN4, CCDC38, COPB1, BRD7, PDZD8, SLC16A1, ECT2, FKBP9,
UBR3, EDARADD, TPO, ATP5MK, FGF12, G2E3, CLEC4G, IDO1, DIRAS3, P2RY10, NKIRAS1, RBMS3, ATXN7, LINGO1, TBC1D24, CACNA2D3, EIF3D, SLC7A14, FAS, STARD13, GMDS, C2orf69, TSPAN33, KIF9, DDX10,
PDCD1, EFR3A, DRD3, FGF1, SCN7A, RCAN1, ITGAE, TMEM108, UBE3C, CLPX, ZPBP2, FAR2, ROS1, CLN8, CA4, ANKFN1, CCDC183, RTCA, GNAS, METTL14, BLK, EFNA1, GABBR2, COL6A5, PHACTR3,
MYRIP, UTP14C, TREM1, MYH9, ABCA13, COLQ, CENPP, SORL1, ARR3, DACH2, SHISA6, IPO4, TTN, TRPC4AP, LENEP, PREX2, EYS, CADPS, MMAA, ZNF517, DAB1, HMGA2, PAX6, MYO5A, FZD6,
PDS5B, DNAJC17, DRC8, FAM149A, KIF25, PREX1, SLC67A2, EPN2, PLEKHG3, FUZ, SH3TC1, PIM3, RORA, PSAT1, PRDM15, UBASH3A, PRR5, ROCK2, TP73, TRIML2, ACACB, TOM1L1, BHLHE22, FAM151B, AASDH,
EXOC3L2, ST6GALNAC3, GRK5, KCTD12, LGALS3BP, TM6SF1, USP8, CNTFR, DCTN6, PUM1, LRRC8D, ALDH1A1, TMEM43, CSF1R, SH3D19, TTC27, IL20RA, RFTN1, ZNF107, CD2BP2, ADAMTS17, TPX2, GALM, GATB, MACO1,
HOXD11, SERPINI2, FAM135B, SCN8A, DDB1, CLTB, WAS, DACT2, SLC17A6, MED15, SAMTOR, NT5E, SH3BP2, UBE3B, SDCCAG8, ADORA2B, ZNF148, AQP2, HS6ST3, PEBP4, CAMTA1, PALM2AKAP2, IGBP1, ELK1, SLC6A9,
CRTAM, PRKN, COL4A1, SNRPF, LIMCH1, SSR4, COMMD6, GAB1, TLL1, FOXK1, NGLY1, NOD2, CAMK2D, RPS6KA4, SPIN1, TAS2R14, APPBP2, B4GALNT3, GLTP, SLC46A2, CPZ, ZNF114, MINAR1, UBASH3B, PAPOLA,
BCAS3, KANK1, OVCH1, ASIC3, DNMT1, ACSL6, PLXNA2, PIAS3, PRPF8, SP8, LIN37, SMAD5, MAGED4, ANO3, FRMPD2, SREBF2, IRX4, C1QBP, CTTNBP2NL, DSCAML1, BAZ2A, WAC, PTGIS, XRN2, ZNF365,
CPAP, CYBA, ADGRA1, ATP1A3, PRG4, CDH15, BTBD7, DNAAF5, URB2, DOCK2, CSPG4, RNF14, NLGN4X, LDHB, SRD5A2, AQR, DMXL1, SLC1A2, DIO2, IMMP2L, ARL13B, SGCD, MEGF8, TXNRD1, SGIP1,
ZXDA, MVB12B, COL5A1, MOS, PDCD7, ACIN1, CNTN5, NME3, PRDM13, PARP4, SNAPC3, ARHGEF40, NEMP1, SCG2, SRP54, CALB2, CYP26B1, IL17REL, AGPAT3, ZFAND2A, TOPORS, DERL1, NFIA, PCDH11X, ASTL,
FUT9, AKAP12, CHRNA3, TBCK, BATF, ZBTB46, CLEC16A, GNAI3, POLE4, NID2, CACNG7, TMC1, FZD8, SNX13, NHLRC2, GSC2, ZDHHC16, ZNF230, SDK1, TCF20, MTMR9, PCGF3, LMX1B, GRIA1, MCF2L,
IFT27, ZSCAN12, ANO6, TOP1, MEIS2, ZNF280C, RERE, PIK3C2B, CAV1, TBC1D5, CDK18, PHLDA3, DRAM1, EPS8L3, DENND2B, KANSL1L, ANKRD13A, HTR4, MTR, SLC8A1, ABCD3, CRYBG1, ATRN, KRT33B, RAB17,
LONRF3, MCM3AP, ZC4H2, FADS3, SEC16B, CNOT4, ANKRD13D, ABR, PLEKHN1, RBM19, PLB1, SUFU, CAP2, PRMT3, PML, KLHL11, FRMPD4, LMO2, TMC2, SMOC1, FYCO1, LAIR2, PROX1, SYK, EREG,
MELK, UVRAG, CD40LG, EHBP1, DNAH2, KCTD15, ARAF, DDX52, ANKRD10, MEX3B, RAP2A, NOX3, SACK1B, GRID2, NRXN2, HNRNPR, RHOF, ZFP91, FOXB1, SPTA1, COL12A1, THOC5, TNFAIP6, HSD3B2, GPLD1,
KIF2A, VWA5A, ARL16, FRAS1, UBE4A, TREH, NCOA3, CD226, STX6, CCDC112, ELSPBP1, DZIP1L, MCF2L2, LRRTM1, LIM2, STX4, CRB2, MAPK8IP2, SMG6, KCNK9, UQCRQ, COMMD4, TAF4, TNK2, KCNV2,
TPT1, DBNDD1, B4GALT5, PPP1R9A, TLE3, ALDH4A1, MYO9B, ERI3, ANGPTL6, FOXK2, CAMK2N2, ITPKC, MAP3K5, FASTK, SLC30A6, COX20, CDS1, PBXIP1, AFF2, HOMER1, FRMD3, MFNG, ZNF337, CAV3, TBC1D13,
KLHL6, CSNK2A1, ATP2C2, LRP1B, RIPK4, POU4F3, PPM1L, HLA-F, PRRX2, ZFHX4, PLEKHA7, CHMP7, AFAP1L1, BCKDHB, GNAO1, ZNF407, VWA3B, B3GNT2, PRPF38B, SOX6, GFOD1, SCP2, DIAPH2, SOX8, RAC3,
CREG2, FHIP2A, ID2, POLE2, RASSF8, ATXN1, PHYH, TFAP2C, PAPPA, MTHFD2L, RARB, NPAS3, PRR23C, RAPGEF1, SIGLEC15, RNF32, ESPN, ZNF767P, MTDH, RPP21, FHIT, TRNAU1AP, USH2A, POP4, IRX5,
MSX1, HAPLN2, GLYCTK, SCN1B, SLC20A2, TPH2, MARCHF10, GLUL, ZNF835, AMTN, TM4SF20, FNBP4, MSH4, FOXD1, HMGCLL1, INHBC, TYW1, CA8, LHX5, DSG2, GABRA1, PPP2R2C, NHSL3, EBF2, SLC5A11,
WDR26, CAPRIN1, ZNF652, OXT, MAN2A1, ARHGAP21, WDR1, WEE1, LHPP, VWA8, USF2, DUSP5, ANKS3, RASSF5, RPE, ZNF684, RAD54B, TMEM67, AP3S2, TBC1D7, FBL, NCAM1, PLPP3, MLC1, TRPM8,
ALDH5A1, SLC25A15, LETM1, PUS10, CDH13, TDRD10, UBL3, AR, FAM53B, RD3, GPM6A, SELENOI, KMT5B, CD163L1, PDYN, RANBP9, PMVK, OLFML3, TMPRSS11D, BTBD9, AMBRA1, NR5A2, ENTHD1, RAB27B, LUC7L3,
CNTN1, LBX1, IQGAP1, ZNF792, CIT, PICK1, COP1, DNMT3L, MYO1A, SPAG1, CDK10, ATP6V0A2, SAMD11, SLC1A3, WIPF1, CBLB, SEC14L4, MTX2, DR1, SND1, MAP2K1, ANKRD19P, N4BP2, PAX2, H4C8,
CATSPERD, SKIL, INPP5B, MMP16, MAML2, EIF3H, BIVM, KSR2, NAA40, COL6A3, PUS1, KCNK12, PARM1, BRD1, NEFL, ARPC3, CYP2S1, DNAJC5B, ZBP1, SLC9C1, STK24, DLGAP1, DAPK1, TIFA, KCNMB2,
CRY1, TMEM121, UBAP1, SNRK, RABIF, ZNF362, PHF21A, CYTH1, INSYN2A, PSMD14, CHERP, BTF3L4, RNF183, LPO, RALGAPB, PTGER3, RECQL4, BBX, TMEM60, RNF212, SOX21, LSM7, ZNF286A, KDM5B, SAMD13,
ABCB5, SDC1, RTP1, ERICH1, TSC22D3, OTUD7A, BMF, ENPP4, RTL4, SOX2, ECE1, SMARCD3, BARHL1, DGKB, BLID, ANK3, RABGAP1L, SCAMP4, ZNF202, PLA2G4F, LIPH, TBX2, MCOLN1, GH1, PARD6B,
TRPV5, SUDS3, SLITRK5, PRKAR1B, ENDOV, CUL3, DENND1A, NR3C2, LHX8, GPR87, GALR1, GPR158, OR8S1, LONP1, ATP10A, MGLL, XKR4, RCOR1, SLAIN1, DRC9, ABLIM3, SLC13A5, FAM107B, SLC2A1, PAK1,
EDA, IRX1, PPP2R2B, RYR3, TLE1, VAT1L, SIM1, CDH26, LDLRAP1, GPHN, MSH2, IRX6, TMTC1, FBXW8, CDH2, ESF1, PTPRF, KDM5A, FOXF1, CCL20, CTNND2, GTF3C1, KLHDC7A, MACROH2A1, EPN3,
SERPINB1, DCAF8L1, KIDINS220, CMIP, SYT1, MDFIC, LTK, ADAM22, SMG7, CCKAR, UBR4, LMO4, QDPR, CSRP2, DDX47, HOXC9, SP100, TRERF1, IL21, RNF150, PHACTR1, SYNE1, CLDN14, PRKCH, ARHGAP5,
PGRMC1, AKAP13, SAP130, PSD3, EML4, PARVA, OR4D1, TFRC, ISYNA1, NACC2, CNGA3, TENT5C, VIPR2, CHAT, RASSF1, BUB3, ADRA2C, GRIN3B, SUPT5H, PACS2, ARX, INSR, FOXJ3, NEB, CPNE4,
IFNW1, SPRR3, ADGRV1, SARDH, SVIL, TAGLN3, PDGFA, ABTB2, HDAC4, BBS2, PRPSAP1, DNTTIP2, EPHA5, NEURL1, TCFL5, WNT5B, METRNL, PABPC3, DMC1, NAV2, HLF, SCN5A, KCNK1, ZNF695, MYOT,
ENTPD6, GRIN3A, GSE1, SP110, GLIS1, XAB2, CDH18, EDEM1, XPNPEP1, RBBP8, PKIA, KRTAP20-2, MYL10, RBM28, MSRA, NKAIN1, ADCK2, PMS1, LSM5, C2orf76, TNFRSF21, NUDT12, LHFPL3, ATP1B3, EDN1,
UST, MBP, KLF12, RAB31, ANXA3, SOX5, PHACTR2, ANKRD13C, KCNIP4, RAB11FIP3, PARP14, GNA13, CDH11, SPATA20, NUFIP2, IMPG1, EIF2B5, ASB14, RASGRP1, HPSE2, UPP2, MRPL14, GSG1, ATF6, P4HA3,
TFEB, DSPP, SLC13A3, LUC7L, GLI2, GLIPR1, HSF1, ISCA1, HCP5, KLK3, TNFSF13B, PRKDC, IKBKB, CPLX4, CFAP77, MTUS1, EPB41, ARHGAP35, SLC32A1, SBF2, MAP2K5, ARL2BP, PSMF1, ZBTB35, SNX5,
TIAM1, MTUS2, SERTAD3, GUCY1A1, ORC4, ZNRF2, MYOM3, CD22, KDM6A, LASP1, ZNF746, SRRM3, DSCAM, GALNT18, SERPINH1, MYOM2, LRRFIP2, RAB6A, SLC37A1, MFHAS1, DUSP7, FIBCD1, QTGAL, MAGI3, VWC2,
SLC25A35, EMB, IGF2BP3, MORC1, NXPH1, TULP3, ARL14, PAMR1, TASP1, ATP11AUN, MROH5, CMBL, IGF2, ELOC, ANO10, PLEKHA8, CASK, HS3ST4, TRPA1, PTGES, LZTR1, LIN7A, SPG11, TLN1, GJC1,
SPRED1, PALS2, CENPO, PCDH1, ZNF319, SERHL, CHST8, ELMO1, ANK2, GOLGA4, LHFPL4, HTRA4, WASL, KLHDC8B, KERA, WDSUB1, ZKSCAN1, PCDH15, NAV3, CDK14, RICTOR, CTSC, RASAL2, MYB, SLC9A5,
DOP1A, PDZD2, LY86, CRADD, KCNIP1, NOL4, ZNF589, ERBIN, TCERG1L, PDGFB, PSMD1, CASZ1, LRRC18, AUTS2, WARS2, CYP7B1, KCMF1, TRPM7, PARD3B, WDR82, ARAP3, SRSF9, MAPK6, EEF1A2, OR4X2,
NSDHL, NPHP1, GBA1, EXOC3, PLPP4, ALDH3A2, FZD4, ITGBL1, CTAGE1, CFAP47, SCN10A, MID1, SGK2, SHISA2, RPL7, ADAM29, SLC37A2, AP1M1, LPIN3, ARAP1, PPP1R12A, VAPA, JAKMIP2, PRTG, ADCY5,
SULT2B1, TMEM132B, VTCN1, HLCS, ST7, STC2, CSF1, DTX1, BRCA2, PRKD3, EIF2AK3, TSHZ2, TBC1D25, C2CD4A, PAIP2, TYSND1, ENO2, PPM1B, NFAT5, CCAR2, PTPDC1, FAM53A, SFMBT1, PELI2, TRAF7,
SCAF4, LMX1A, CSMD1, SMG5, NEBL, NOD1, ADIG, AFF3, FBXO15, RNF2, SSBP4, MBD5, GMEB1, CCNE1, KRI1, NAGPA, MARVELD3, TBC1D4, GKN2, E2F8, ZBBX, RORC, AXIN1, UNC93B1, FOXL2,
POU3F1, GPR4, XPO6, GNB1L, RBM46, HS2ST1, EPHA3, NTN1, NPPC, MAP2K7, PLPPR1, NTF3, SKI, KRT81, NRCAM, SRPX, DACH1, SRRM2, ATL1, HIBADH, SLC26A3, H6PD, LBP, EPB41L4B, PASD1,
RTN4IP1, ZEB2, NMRK2, MYPN, MORC2, DPYS, USP12, ZFP41, PMS2, HSF2, HNRNPLL, PRKG2, STS, RPH3AL, CATSPER3, SYT2, PDCD6IP, ELN, GARRE1, KLHDC8A, TREML4, CDC14B, TCF3, HIF3A, LRATD2,
SOX17, SLIT3, ETNK2, BABAM2, SP4, EPHX4, PIMREG, EDEM2, DDX39B, HNRNPAB, ANK1, ABCB10, EPS15L1, ATRX, COLGALT2, LRP8, ADAMTS12, GPC5, DNAH17, SULT1C2, MPHOSPH10, NRG2, RASGEF1B, OPLAH, GRHPR,
PLAG1, IGFBP2, SPATA6, ESRRB, WLS, TCERG1, ATP2B3, KIAA0513, ST6GAL2, TMEM71, RUNX2, CIMAP1C, POU3F4, SELENOP, THRB, SIX4, MAMSTR, DNM3, CCBE1, NUBP1, MEI1, PPARGC1A, SLC6A5, F9, MAN1A1,
ZWINT, RFC3, NNMT, DGKD, ATP2B2, TSR1, UBE2R2, GATA4, PPP1R16B, BRSK1, USP37, GH2, NOL10, STOX1, FAM171B, SPRN, MAP3K10, DUSP1, PHF20L1, PDE2A, POU6F2, TMEM126A, LRRC3B, PISD, LEMD2,
CCNF, PDE4DIP, CTXN3, MDGA1, GABRD, FHOD3, CYP3A7, ATOH8, NOVA2, DHRS3, TNFRSF11A, ARIH1, CMTM8, FBXO25, MPP1, GMFB, MGAT3, SNTG2, GRID1, LEF1, ARSL, UGT2A3, FANCC, TTC29, FRMD4A,
RUNDC3B, SPAG16, BAG1, ASCC1, PRKG1, ZIC1, KNL1, CACNA1C, PADI6, MEF2D, SLC25A21, VTI1A, PGPEP1, ITGB8, FAM135A, WFS1, EVI5, TADA2A, TGM2, DAB2IP, EPB41L5, LHFPL2, SNX12, TFAP2D, SNTG1,
RNGTT, FBXL17, ANKRD18B, CACNG3, CACNA1G, KIAA0753, SSH1, ASB7, SH3BGRL, SLC25A10, FRY, PPARA, NR4A1, ZMYND8, CEBPZ, VDAC2, LCE2A, LINGO2, FAM120B, RIMKLB, MPP7, LAS1L, CEP135, PAX7, CTNNA2,
UTRN, SSH2, MMP7, MIPEP, ZFYVE28, CAPN10, SPIN3, ARL13A, S1PR5, MAD1L1, INSIG2, PDSS2, CLDN10, PLA2G5, IL12RB1, PALLD, MAFA

Experiment (factor, PMID, method, cell type, species): AR 19668381 CHIPSEQ PC3 HUMAN
